WWC2-AS2
Homo sapiens, Enrichr library lncHUB lncRNA Co-Expression

Set type: genes whose expression correlates most with the named gene across public RNA-seq samples
Resource: https://amp.pharm.mssm.edu/lnchub/

Genes (100):
- ACAA2 (acetyl-CoA acyltransferase 2)
- ACAD11 (acyl-CoA dehydrogenase family member 11)
- ACADL (acyl-CoA dehydrogenase long chain)
- ADGRL4 (adhesion G protein-coupled receptor L4)
- ADSS1 (adenylosuccinate synthase 1)
- ALPK2 (alpha kinase 2)
- ANGPTL4 (angiopoietin like 4)
- ARHGAP24 (Rho GTPase activating protein 24)
- ARHGEF28 (Rho guanine nucleotide exchange factor 28)
- ASPA (aspartoacylase)
- BBS12 (Bardet-Biedl syndrome 12)
- BDH2 (3-hydroxybutyrate dehydrogenase 2)
- BHMT2 (betaine--homocysteine S-methyltransferase 2)
- BKGD (beta-keto-L-gulonate decarboxylase)
- BLOC1S5 (biogenesis of lysosomal organelles complex 1 subunit 5)
- CCDC198 (coiled-coil domain containing 198)
- CDK18 (cyclin dependent kinase 18)
- CLEC14A (C-type lectin domain containing 14A)
- CLEC18A (C-type lectin domain family 18 member A)
- CLEC18B (C-type lectin domain family 18 member B)
- CLEC18C (C-type lectin domain family 18 member C)
- CLTRN (collectrin, amino acid transport regulator)
- CNDP2 (carnosine dipeptidase 2)
- CNPPD1 (cyclin Pas1/PHO80 domain containing 1)
- COL23A1 (collagen type XXIII alpha 1 chain)
- COXFA4L2 (cytochrome c oxidase hypoxia associated subunit FA4L2)
- CRIM1 (cysteine rich transmembrane BMP regulator 1)
- CRYZ (crystallin zeta)
- CUBN (cubilin)
- DAB2 (DAB adaptor protein 2)
- DMGDH (dimethylglycine dehydrogenase)
- EGLN3 (egl-9 family hypoxia inducible factor 3)
- EMCN (endomucin)
- ENG (endoglin)
- ENPEP (glutamyl aminopeptidase)
- ENPP3 (ectonucleotide pyrophosphatase/phosphodiesterase 3)
- EPB41L4A (erythrocyte membrane protein band 4.1 like 4A)
- ESAM (endothelial cell adhesion molecule)
- ESM1 (endothelial cell specific molecule 1)
- EXOC3L2 (exocyst complex component 3 like 2)
- FAM13A (family with sequence similarity 13 member A)
- FAM149A (family with sequence similarity 149 member A)
- FBXL5 (F-box and leucine rich repeat protein 5)
- FBXO16 (F-box protein 16)
- FBXO17 (F-box protein 17)
- FLT1 (fms related receptor tyrosine kinase 1)
- FLT4 (fms related receptor tyrosine kinase 4)
- FXYD2 (FXYD domain containing ion transport regulator 2)
- FZD4 (frizzled class receptor 4)
- GAL3ST1 (galactose-3-O-sulfotransferase 1)
- GALNT14 (polypeptide N-acetylgalactosaminyltransferase 14)
- GHDC (GH3 domain containing)
- GLB1L (galactosidase beta 1 like)
- HPCAL1 (hippocalcin like 1)
- HS1BP3 (HCLS1 binding protein 3)
- IGFBP7 (insulin like growth factor binding protein 7)
- INSR (insulin receptor)
- KDR (kinase insert domain receptor)
- KRABD3 (KRAB domain containing 3)
- LDB2 (LIM domain binding 2)
- NOTCH4 (notch receptor 4)
- NPHP3-ACAD11 (NPHP3-ACAD11 readthrough (NMD candidate))
- NRP1 (neuropilin 1)
- PDZK1 (PDZ domain containing 1)
- PKD2 (polycystin 2, transient receptor potential cation channel)
- PLIN2 (perilipin 2)
- PLVAP (plasmalemma vesicle associated protein)
- POFUT4 (protein O-fucosyltransferase 4)
- PRKAA2 (protein kinase AMP-activated catalytic subunit alpha 2)
- RBM43 (RNA binding motif protein 43)
- RBP5 (retinol binding protein 5)
- RCBTB2 (RCC1 and BTB domain containing protein 2)
- SEC14L6 (SEC14 like lipid binding 6)
- SEMA5B (semaphorin 5B)
- SLC15A4 (solute carrier family 15 member 4)
- SLC16A12 (solute carrier family 16 member 12)
- SLC16A4 (solute carrier family 16 member 4)
- SLC22A11 (solute carrier family 22 member 11)
- SLC22A2 (solute carrier family 22 member 2)
- SLC28A1 (solute carrier family 28 member 1)
- SLC37A4 (solute carrier family 37 member 4)
- SLC3A1 (solute carrier family 3 member 1)
- SLC47A1 (solute carrier family 47 member 1)
- SLC6A13 (solute carrier family 6 member 13)
- SLCO4C1 (solute carrier organic anion transporter family member 4C1)
- STARD8 (StAR related lipid transfer domain containing 8)
- TAL2 (TAL bHLH transcription factor 2)
- TCN2 (transcobalamin 2)
- TLR3 (toll like receptor 3)
- TM4SF18 (transmembrane 4 L six family member 18)
- TMEM140 (transmembrane protein 140)
- TMEM37 (transmembrane protein 37)
- TNFSF12 (TNF superfamily member 12)
- TNIP1 (TNFAIP3 interacting protein 1)
- TRABD2B (TraB domain containing 2B)
- TSPAN4 (tetraspanin 4)
- UFSP2 (UFM1 specific peptidase 2)
- VCAM1 (vascular cell adhesion molecule 1)
- WWC2 (WW and C2 domain containing 2)
- ZNF395 (zinc finger protein 395)
